Gene list: rhob
Species: Homo sapiens
Database: Harmonizome dataset GeneRIF Biological Term Annotations
Description: ras homolog family member B.  (NCBI Entrez Gene Database, 388)
Set type: biological term
Association: gene-biological term associations from literature-supported statements describing functions of genes
Measurement: association by literature curation

Genes (34):
TNF, MIR21, EGFR, SMC3, CSNK1A1, MSN, NME8, CYB5R3, MAP1A, ITGA5, ESR1, PRKCI, MAPK8, ARHGEF3, PGR, RHOC, IQGAP1, AKT1, MAPK1, RHPN2, EZR, ROCK1, RHOA, ILK, ECT2,
HDAC1, RHOB, NFKB1, CDC42, ITGA3, ARHGDIA, PLAUR, TGFBR2, NET1
